microRNA: rno-miR-376c-3p
Species: Rattus norvegicus
Database: miRDB v6.0
Method: targets predicted by MirTarget, scored from 50 to 100; a score above 80 is most likely real

Predicted targets, score 80 to 90 (44):
Slc4a4 Lin54 Dclre1a Grb2 Sncb Zbtb1 Erp44 Cdk12 Zfp451 Gabra1 Slco1a1 Hoxb7 Utp18 Sdc2 Polb Rhot1 Alkal2 Ctsh Ms4a2 Rhag B4galt6 Naa30 Ttc4 Jmjd1c Dsc2
Ccdc32 Tent4a Wnt3 Gpatch4 Map1b Rabgef1 Dnaaf1 Vldlr Mbnl2 Ccdc82 Zfp746 Enoph1 Erap1 Elac1 Twf1 Cnih2 Cacnb2 Atosa Kdm5b

Predicted targets, score 90 to 100 (24):
Ahcyl2, Arfgef1, Arid4a, B3galt2, Cdh11, Csn2, En2, Gria2, Gulp1, Hbegf, Hif1a, Hyal5, Lix1l, Plau, Plpp1, Pspc1, Rfx6, Scn9a, Syf2, Tmem135, Trim9, Tspan2, Vkorc1, Ythdf1

Transcript models since retired from RefSeq, score 80 or more (1):
- NM_173098
